dorsal spinal cord interneuron anterior axon guidance
Xenopus laevis, Gene Ontology annotations

The process in which the migration of an axon growth cone of a dorsal spinal cord interneuron is directed to a specific target site in the anterior direction along the anterior-posterior body axis in response to a combination of attractive and repulsive cues. The anterior-posterior axis is defined by a line that runs from the head or mouth of an organism to the tail or opposite end of the organism.

Identifier: GO:0097380
Parent terms: is a anterior/posterior axon guidance; is a dorsal spinal cord interneuron axon guidance
Aspect: biological process
Evidence codes: ISS sequence or structural similarity

Genes annotated directly (1):
- lhx9.S (LIM homeobox 9 S homeolog): acts upstream of or within, ISS
